# complement activation (II) (M112.1)

Organism: Homo sapiens
Source: Blood transcription modules (Li and others, 2014)

Genes (10):
C3, C1S, PROS1, CLU, C1R, CFH, C7, CFI, CFB, IL33
